polycystic kidney disease 6 with or without polycystic liver disease
Homo sapiens, GenCC gene-disease validity submissions

Identifier: MONDO:0054842

Genes (1):
- DNAJB11 (DnaJ heat shock protein family (Hsp40) member B11): moderate (autosomal dominant, Ambry Genetics); strong (autosomal dominant, Genomics England PanelApp); strong (autosomal dominant, Labcorp Genetics (formerly Invitae)) PMID:250896 PMID:251294; strong (autosomal dominant, PanelApp Australia) PMID:29706351 PMID:29777155
